Organism: Homo sapiens
Source: miEAA, HMDD precursor

microRNAs (70):
hsa-let-7b hsa-mir-1179 hsa-mir-1184-1 hsa-mir-1207 hsa-mir-1271 hsa-mir-1297 hsa-mir-1299 hsa-mir-1307 hsa-mir-130a hsa-mir-132 hsa-mir-139 hsa-mir-141 hsa-mir-143 hsa-mir-145 hsa-mir-146a hsa-mir-149 hsa-mir-155 hsa-mir-181a-2 hsa-mir-182 hsa-mir-183 hsa-mir-185 hsa-mir-18a hsa-mir-193a hsa-mir-195 hsa-mir-19a
hsa-mir-200a hsa-mir-200b hsa-mir-204 hsa-mir-205 hsa-mir-21 hsa-mir-212 hsa-mir-22 hsa-mir-221 hsa-mir-23b hsa-mir-25 hsa-mir-297 hsa-mir-30d hsa-mir-3120 hsa-mir-3149 hsa-mir-3189 hsa-mir-33a hsa-mir-34b hsa-mir-34c hsa-mir-3619 hsa-mir-3622b hsa-mir-3677 hsa-mir-3682 hsa-mir-371a hsa-mir-372 hsa-mir-375
hsa-mir-382 hsa-mir-383 hsa-mir-410 hsa-mir-4469 hsa-mir-449a hsa-mir-4518 hsa-mir-455 hsa-mir-500a hsa-mir-502 hsa-mir-5189 hsa-mir-543 hsa-mir-574 hsa-mir-590 hsa-mir-639 hsa-mir-663a hsa-mir-665 hsa-mir-671 hsa-mir-875 hsa-mir-92b hsa-mir-96

microRNA set: Carcinoma, Prostate
